microRNA set: GO0060384 innervation
Species: Homo sapiens
Database: miEAA, miRWalk GO mature

microRNAs (10):
- hsa-miR-193b-3p
- hsa-miR-30e-3p
- hsa-miR-30b-5p
- hsa-miR-516a-3p
- hsa-miR-16-5p
- hsa-let-7d-5p
- hsa-miR-516a-5p
- hsa-miR-124-3p
- hsa-miR-26b-5p
- hsa-miR-30a-5p
